CMTM4 (Homo sapiens): relations recorded in curated interaction databases

CMTM4 interacts with APOA4 (IntAct/BioGRID) [PMID 32296183]; APPL1 (IntAct/BioGRID) [PMID 21988832]; C5AR1 (BioGRID) [PMID 33961781]; CD274 (IntAct) [PMID 28813410]; CMTM6 (IntAct) [PMID 28813410]; COQ8A (IntAct/BioGRID) [PMID 32296183]; DAPK1 (IntAct/BioGRID) [PMID 29513927]; DGCR6L (IntAct/BioGRID) [PMID 32296183]; DIABLO (IntAct/BioGRID) [PMID 32296183]; GCGR (BioGRID) [PMID 33961781]; HSBP1L1 (IntAct/BioGRID) [PMID 32296183]; LMBR1L (BioGRID) [PMID 31073040]; LPAR1 (IntAct/BioGRID) [PMID 28514442, 33961781]; MANSC1 (IntAct/BioGRID) [PMID 28514442]; MIDN (IntAct/BioGRID) [PMID 32296183]; MPPE1 (IntAct/BioGRID) [PMID 28514442]; MRPL2 (IntAct/BioGRID) [PMID 21988832]; PBX3 (IntAct/BioGRID) [PMID 32296183]; PTGER3 (IntAct/BioGRID) [PMID 26186194, 28514442]; PTPN9 (IntAct/BioGRID) [PMID 32296183]; SLC7A1 (IntAct/BioGRID) [PMID 28514442]; SMG9 (IntAct/BioGRID) [PMID 32296183]; SNX1 (IntAct/BioGRID) [PMID 32296183]; SPG21 (IntAct/BioGRID) [PMID 32296183]; SPPL2B (IntAct/BioGRID) [PMID 28514442].
CMTM4 interacts with SSX3 (IntAct/BioGRID) [PMID 32296183]; STAR (IntAct/BioGRID) [PMID 32296183]; TBRG4 (IntAct/BioGRID) [PMID 32296183]; TCEA2 (IntAct/BioGRID) [PMID 32296183]; TMEM171 (IntAct/BioGRID) [PMID 26186194, 28514442]; TRIM25 (BioGRID) [PMID 29117863]; TTPA (IntAct/BioGRID) [PMID 32296183]; VIPR2 (IntAct/BioGRID) [PMID 28514442, 33961781]; ZFYVE21 (IntAct/BioGRID) [PMID 32296183].